AMP transmembrane transporter activity
Gallus gallus, Gene Ontology annotations

Enables the transfer of AMP, adenosine monophosphate, from one side of a membrane to the other.

Identifier: GO:0080122
Synonyms: adenosine monophosphate transmembrane transporter activity
Parent terms: is a adenine nucleotide transmembrane transporter activity; is a purine ribonucleotide transmembrane transporter activity
Aspect: molecular function
Evidence codes: IBA biological aspect of ancestor; IEA electronic annotation

Genes annotated directly (2):
- SLC25A17 (solute carrier family 25 member 17): enables, IBA; IEA
- SLC25A42 (solute carrier family 25 member 42): enables, IEA
